# PMC9084694-RMB2-21-e12464-s010.xlsx-GV-dGV Up P-Value log2FC 2-GeneName

Organism: Homo sapiens
Source: Enrichr library Rummagene signatures
Set type: gene sets mined from supplementary tables of open-access papers
Resource: https://rummagene.com/

Labelled up (138):
AKR1B15, LMBR1L, GREM1, PLCD1, SLC25A4, SLC6A14, NSMF, ZKSCAN3, MBL2, CCDC125, TUBA3D, GLMP, PRSS21, NPEPL1, ZKSCAN4, HOXA2, SLC25A28, MAN1B1, IGLL1, ANKRD22, SHKBP1, SLC7A5, RPS6KA6, FRG2C, ZDHHC15,
ALOX12, MUC16, STC2, RTL8B, ZKSCAN8, RBP7, ST6GALNAC5, RAB40AL, ST3GAL6, AKAP14, TMEM267, GABRR1, SLC5A5, FAM209B, CYTIP, LTK, NR2E3, TKTL1, DECR1, FRG2, ARRDC2, ZNF691, RAB40A, PREX2, RTL9,
CALHM4, KCNT1, MAGEB16, AKR1B10, RSPH4A, TUBA3C, PRRG1, HCAR1, LENG9, CTSK, NTSR2, MAPK8IP2, NCMAP, GPRC5C, ARHGAP42, MS4A3, OLFM2, DCX, SGSM2, OR1E1, HLA-DOA, CPNE8, POU2F2, FOXRED1, KYAT1,
TNIP3, GSTO1, SYT5, FRG2B, TRAPPC3L, PDE5A, SPATC1L, PLAU, OR5P3, SYPL2, TSPAN7, SUV39H1, RTL8C, NUP62CL, CLEC4A, FAM209A, MPP4, INSM1, GOLGB1, WDR49, EPOP, CEBPD, LRP1, SLC6A13, ANKRD34C,
PFKFB4, DYNLT5, CPLANE2, PRDX2, MGAM, UNC5A, NIPSNAP3A, ENPP5, OR1E3, ALPK3, MARCKS, ATP2A1, APOD, KDM8, RAP2C, NIPSNAP3B, IGLL5, IL2RB, TRAF4, MPIG6B, VWA2, KLHL32, MON1A, AKNA, PRDX1,
PHKA1, SAR1B, NLGN3, ABCA1, RTL8A, SPACDR, FLVCR1, OLAH, WDR90, LRRC46, SMIM9, RAB40B, KRT23

Study: PMC9084694
